Regulon: CBF4 binding targets (part 1 of 2)
Species: Arabidopsis thaliana
Database: Plant Cistrome DAP-seq (O'Malley et al. 2016)
Family: AP2EREBP
Product: C-repeat-binding factor 4
GEO sample: GSM1925060
Assay: DAP-seq on PCR-amplified, unmethylated leaf genomic DNA
Peaks: 18812
Target rule: peak summit from 1,000 bp upstream to 200 bp downstream of the gene start

Genes with a peak near their start (5705):
MIR390a, AT1G10747, AT1G08845, AT1G55675, AT4G28150, AT1G68080, AT5G02650, SLP2, AT3G46490, AT4G07950, PDLP8, AT1G28500, OPT4, AT1G76270, PTAC13, HMGB2, NodGS, BRCC36B, RHD1, ATM, AT3G51915, AT2G44290, AT2G05250, MC1, AT5G11225,
sks15, AT4G31290, SLK1, AT1G66650, AT3G03870, AT1G01210, AT4G06534, AT5G52660, AT3G54510, AT5G64480, AT2G24130, AT5G02060, MORF1, AT1G30016, AT2G33420, AT2G32090, AT5G26110, SAUR28, MCM5, AT2G46170, AT1G68180, AT1G07476, BSK3, IQD20, TFIIIA,
AT1G16870, AT5G56570, CcdA, DPBF2, AT5G51420, AT5G66810, AT2G33655, AT5G24880, KEU, AT2G45990, AT2G37890, AT1G28900, KT2/3, AT1G76700, AT5G07770, AT5G01542, TT5, CUC1, AT4G33960, AT4G10950, AT2G33520, AT4G21903, AT5G38590, SWEET2, AT5G59305,
AT4G08330, AT3G02710, AT1G68700, AT5G08075, SAP7, EMB1586, AT3G12710, PEX11D, AT1G61780, AT3G62200, AT3G09585, AT4G11180, AT1G33600, AT1G80980, NP3, AT5G58800, ERD9, MIR866, MYB112, AT5G01595, eIFiso4G1, AT2G37580, AT1G11920, PRA1.B1, CCP1,
AT4G22170, TOPP7, AT4G39952, AT3G57760, AT1G72620, BEH3, PAT2, HTA7, AT4G24160, CXIP1, AT1G49220, NUDX26, FTSH11, AT4G29440, AT1G72190, CRF8, AT5G58030, AT1G58007, AT5G15140, HAC5, AT4G03100, AT5G28642, CRSH, AT3G27120, AT5G55400,
ABCB1, CTF18, AT4G17480, AtIPCS3, PFD5, AT5G16210, scpl50, AT3G11890, AT4G26350, GH9B7, AT5G39960, AT1G04560, AGL98, AT1G17620, AT3G29800, AT3G25270, PIRL8, AT3G50682, AT1G20110, AT5G15870, SFGH, SVR1, AT5G42290, BPM4, AT1G05950,
PUM19, AT5G14440, AT2G24560, CYP712A2, AK-LYS1, ProT3, AT5G15260, MFDX2, AT1G20070, RD20, MIR166e, AT5G24340, AT5G46020, AT5G35300, AT3G50850, AT5G08320, BOP1, AT4G34265, TCP20, SFR2, AT3G50640, AT2G14095, MBD4, RFC3, AT2G19630,
AT5G01980, AT2G40233, GAMMA CA1, AT3G09750, SYP61, AT4G17930, AT1G10657, AT1G54460, AT5G65240, MAGO, AT3G13840, AT2G25130, AT2G16955, AT4G16980, NCRK, AT3G15590, GLC, AT4G17180, AT1G21350, AT2G42520, AT4G04223, VIP2, AT2G44060, AT5G07800, RPA70C,
AT2G45685, AT2G31930, AT1G13780, RAD52-2, AT3G25870, AT3G05170, TT2, AT5G35870, MAPKKK18, CYCA3;1, AT3G05905, AT3G24518, AT3G29240, AT3G19274, AT2G14289, AT2G25625, ADF5, AT1G71210, NTF2B, TBP1, AT5G47690, AT1G59675, AT2G19660, CKS, AT3G14172,
AT4G39838, AT3G26590, AtPOT1a, AT3G18150, AT1G36640, MYB86, AT5G28550, MIR777, AT1G04030, AT3G60450, CIP111, CYP71B10, ALMT9, AT3G51500, PYL12, TLL1, TRM20, AT1G06137, SDG20, AT1G31940, ArRABA1h, AT5G15581, CDI, SAUR26, AT1G59835,
AT1G49150, AT3G10760, SULTR1;3, AT5G06440, PUM16, AT5G19740, AT5G24155, AT1G20823, AT2G34310, DRT102, AT5G03660, SPA2, AT5G17210, AT3G02640, ABF1, AT5G11770, SWEET9, FRA3, NFU1, AT1G02410, AT3G62380, CKS2, PP2-A13, AT1G49280, AT3G19340,
MRL7-L, AT5G26770, AT4G15660, AT1G79290, SQE3, AT4G39610, ZAP1, AT3G30247, RBL3, EMB2247, RABH1a, AT1G68070, UGT73C7, AT3G60810, AT5G02570, AT1G63820, AT4G02655, AT5G48020, AT4G39520, AT5G02710, HOS1, PUB18, AT2G01070, MSH6, AT3G01950,
CAD9, AT4G34450, AT1G58590, ckl8, AT1G12890, AT2G03270, GSTF6, AT2G38465, AT3G18210, RALFL31, U60.1F, SP1L2, AT4G36640, AT1G32470, KNAT5, AT4G12050, AT4G02010, LSF1, LCR9, AT5G59480, TAF12, GAUT11, AT1G67920, AT2G28450, AT3G17800,
AT3G54360, LTPG2, AT3G07860, AT1G72880, AT2G24030, AT5G25470, AT1G78620, AT1G13370, EMB175, AT1G29530, AT5G04000, RAD4, AT2G44260, UGT85A4, AT3G10120, APEM9, AT5G47190, AT5G66270, At1g78690p, TCP9, AT5G47090, AT5G37540, AT1G34315, ERF10, BGLU42,
ABCG19, AT5G23950, AT2G02061, AT5G47229, AT5G22100, AT3G23660, GMII, TRO, AT1G33230, AT1G70000, GalAK, AT3G45050, HMT-1, AMT1;3, AT1G10150, AT2G10921, AT5G05220, AT2G33930, BPM1, AT3G45443, ALB4, AT3G02690, RAP2.10, AT5G66150, CLT3,
AT2G21130, AT2G22900, AT2G37980, AT1G12990, MES9, JAZ1, AT1G02670, AT5G54540, AT3G15180, LEA14, IGMT3, AT1G33290, AT2G19146, WES1, NPH4, RHS19, AT5G54980, TAPX, LHCB4.1, RANGAP1, AT1G64820, AT1G15530, AT1G26200, AT2G04280, AT5G03030,
AT3G41761, AT1G31335, HVA22E, AT5G28720, AT1G20530, AT3G58270, CYP71B7, CHX25, AT4G19890, MHX, AT1G05340, NRPB6A, AT1G12760, AT1G59660, AT1G53210, PSB29, AT4G34480, CPSF73-II, ENODL1, MIR168b, MPK19, ATG8E, AT4G27740, AT3G47800, AT4G39560,
AT3G48940, AT5G65130, AT5G47380, SEP2, AT3G28900, NDB4, TCP17, AT5G57300, AT4G09150, AT1G24265, AT1G48720, PFK3, AT3G62530, COR413IM1, GAUT13, ABCI10, AtkdsA1, MEE5, AT5G57330, AT3G15200, PUM17, RTFL19, ALL1, KOM, AT3G24840,
JAZ3, CYP96A5, AT3G27970, AT1G15590, AT4G23730, AT4G20690, AT3G60760, SKOR, PAG1, UNE9, AT4G28405, AT1G66480, AT2G42550, CYP705A4, GLR3.4, AT3G17500, AT5G23600, AT1G52790, MBD10, MAC5C, AT5G59840, CYP718, TPR3, AT3G51390, AT4G16450,
MPK12, AT3G07850, AT1G66360, MSD1, MYB63, AT5G23903, AT2G35460, TGA7, AT2G46290, AT5G65960, AT2G28150, AT3G61560, UDG4, ATS2, AT1G52660, LCR72, HSFB2A, AT3G59052, AT2G28990, CCB1, AT1G33010, ckl4, EMF1, MAN7, AT5G35930,
CESA1, AT3G15548, AT3G16710, AT3G50695, AT1G71420, AT4G15715, AT1G07200, D-CDES, AT3G07830, AT4G22460, MEE48, VPS54, AT1G75860, THIC, EDA3, AT1G05380, U2AF35B, AT3G14430, GAUT6, BZO2H3, ROC7, APR2, AT1G15540, AT1G21010, NTMC2T5.1,
AT3G43480, AT5G14050, AT4G26860, HB-12, LUT1, AT4G02420, PMH2, AT5G65300, BAG4, AAPT1, PRN, HGPT, AT5G22090, MYB3R-5, AT4G14000, TAP38, CHX18, AT5G42770, DMP7, PP7, CYP81F2, ERD1, AT3G12870, PRA1.B2, CDC25,
AT1G20310, AT1G19110, TOP3A, TTG2, AT3G60730, PUM18, A/N-InvA, HSFA9, BON2, RHS12, AT5G19440, AT3G11720, AT4G34220, AT3G23160, AT5G19025, GDH1, AT3G02290, AT5G19840, AT1G19410, NAC005, AT2G42425, MIR840, AT1G12411, PHT2;1, MTO3,
OFP8, AT1G61390, AT2G37910, AT5G06970, PDK, AT1G09640, PYM, AT3G41768, AT5G57510, AT1G16860, AT4G19380, AT5G42825, MAPR2, ERF11, cPT5, AT4G34960, AT1G33860, UGT76E1, PHS1, AT1G59550, AGL15, AT2G41312, AT3G24490, AT4G22800, RABE1c,
AT1G52630, FRS9, HT1, AT2G26690, SNOR95, AT5G39000, AT3G57480, FBS3, PIPK11, AT1G51823, AT3G18310, AT3G62630, WAG1, AT2G42955, GolS2, AT4G29640, FDM3, AT3G13175, ATOEP16-4, STY1, AT3G62960, AT3G21660, AT1G58120, AT3G14431, AT3G06150,
AT1G75870, PGPS2, AT3G25150, IQD11, PFD1, AT3G25080, TOM22-I, AT5G11027, AT5G35180, AT4G28570, AT5G04910, AT4G28240, GAMMA-H2AX, AT5G47550, AT1G11110, AT4G20840, AT5G56880, TUA6, AT5G41500, AT3G22910, AT2G37480, AT2G34050, UBC7, AT2G24410, CIP7,
HRGP1, AT4G00585, POM1, ATHXK4, BRCA2(IV), AT3G61310, AT3G14870, AT3G46730, AT5G41180, PERK7, RABA1g, HIRA, AT5G38210, AT5G17847, AT4G35725, AT1G14960, AT4G02100, SCL14, GPDHC1, OFP13, AT2G26680, PRS3, PGM, AT3G61260, ARABIDILLO-1,
AT4G18070, BIN2, AT1G36030, BNS, AT2G25950, AT1G67820, RPL3P, AT5G09380, AT5G61140, AT4G10130, AT5G26680, SNZ, DEP, AT1G71865, AT4G36090, AT3G58360, AT5G48970, AT2G34060, AT5G67090, AT5G17700, GSA2, AT1G52800, AT2G34530, AT3G11960, AT2G14846,
AT5G56940, AT4G15450, AT2G44300, AT4G14190, AT1G01940, AT3G25580, VAB1, SYTA, AT5G04520, MYB80, NAC069, SYP21, AT5G44980, AT1G60580, AT2G44800, AT1G04985, EMB1865, AT1G32120, AT3G60480, AT1G72170, AT5G13070, AT5G48540, AT1G11100, AT1G07901, AT5G35100,
AT4G17098, XIP1, PRA1.B6, BGLU44, AT3G12350, AT2G34590, YUC4, AT3G11290, AT5G61710, AT2G40130, AT4G21890, GIK, AT4G03180, AT3G55930, TCP11, UMAMIT32, AT2G27630, PP2-B5, AT1G11820, AT5G20225, PDCB1, AT5G64680, CAT5, AT5G56070, AT2G26692,
AT3G47580, POLA3, AT5G40830, AT4G16970, ERF5, GILP, RALFL18, AT1G29660, WIH1, CRK41, AT4G16510, PSK2, TLP1, MEB1, AT1G43245, TGA3, AT1G26490, AT1G80133, CA1, SUN1, APO1, ATB' GAMMA, AT3G24150, AT2G43930, mtHsc70-1,
AT1G72070, AT1G10720, AT2G41342, AT5G61330, VIK, AT4G02540, MEF21, AT3G02750, UMAMIT7, RPT4A, AT3G50010, NRT2.7, AT4G14380, AT2G14045, XT1, AT3G05640, AT1G19290, PDC3, AT3G07090, AT3G61540, AT5G16420, STY2, AT4G11440, AT5G11570, BAG7,
AT5G55450, AT1G03640, AT5G51130, AT2G13960, AT1G64580, AT1G44770, AT2G02960, AT4G22350, AT5G48350, AT3G43740, CCD1, AT5G37750, AT3G05130, PHB4, AT2G43445, RALFL11, AT1G04910, AT1G62010, AT1G17545, RGS1, PPa4, NRPB1, AT3G47540, AT2G40760, AT5G21080,
AT2G43580, AT3G29797, AT3G19990, Cpn60alpha2, AT1G04625, AT3G16330, CYP705A23, PAR2, LSH4, MEE27, AT1G54290, AT5G01230, PIA1, AT4G13615, HAG1, GAUT14, AT1G61770, AT4G13330, AT5G15820, AT3G06019, AAP3, AT2G47330, AT5G58740, AT2G30032, ABR1,
AT5G49280, AT1G76570, MYB119, SAUR29, AT3G58700, MYBC1, AT5G57080, AT4G33800, AT5G17980, AXS2, AT2G33855, UMAMIT44, RAB1C, RPL18, AT3G02740, GolS3, AT2G25530, AT5G17460, AT2G10602, AT3G15350, BGAL2, MCM8, AT3G13882, AT5G59760, AT2G27385,
AT1G28310, AT3G06035, MKK9, CP31B, AT1G51240, AT1G32337, AT3G60180, AT1G29670, AT5G50990, AT3G46630, AT4G36500, FLA15, AT1G63730, PGM2, AT1G76170, WRKY24, MSR1, AT5G62620, AT5G18390, XTH31, AT5G10410, EMB1687, AT2G31810, AT5G03100, AT1G78850,
AT1G49015, CXE13, RAS1, AT5G11850, AT3G25030, AT3G57900, AT5G02340, AT4G09120, NAKR2, DI21, sks4, AT3G59940, NG1, AT1G01990, AT5G58100, AT3G09620, CYP705A8, RAP2.9, AT2G41730, AT1G27120, AT3G52030, AT5G14210, AT4G13400, AT4G00872, ARR7,
AT4G38260, AT1G44790, AT4G34090, AT4G35730, AT1G49650, BETA-VPE, ACR12, AT1G62730, AT1G45010, ACA4, AT1G73066, AT4G15820, YUC8, AT1G32250, AT2G06500, AT2G35470, AT1G48830, AT1G78010, AT3G52748, DEG14, AT3G44800, AT2G39240, AT3G54804, AT3G24850, AT5G47300,
AT5G41450, RSH2, AT1G54920, AT4G01400, AT1G47530, AIRP2, AT1G29760, AT3G25200, AT5G11580, PRA8, EER5, AT2G27750, ARPN, AT1G11960, LOG1, AT3G16800, AT2G31990, NEK1, AT4G36052, AT3G03350, AT3G19520, AT1G48160, AT2G25355, AT5G56075, AT2G26810,
AT1G75600, AT2G24300, emb1129, AT5G51360, AT1G24330, AT5G17040, AT1G67328, YUC1, TBL2, AT4G29250, KIN2, AT4G31010, AT1G48150, AT1G30260, AT3G25716, AT1G65270, FSD3, CEJ1, AT3G49796, ROXY1, AT5G55870, RPS4, AT1G16800, AT3G07950, RABA1e,
AT1G49390, ZCW7, HDA9, RCI3, AT1G56553, RECQL2, AT5G09976, FtsHi1, AT3G24068, MAMI, MSL3, HWI1, cwINV4, AT3G20530, AT1G70640, AT5G21090, AT3G19790, AT1G65342, RHA1, AT2G39540, AT1G58090, CYCD3;1, AT1G15830, AT5G12060, NIG,
AT2G02510, ABCG12, AT2G16020, AT4G36010, AT1G50290, AT3G60420, HSFA7A, AT2G37200, AT5G49690, AT5G63170, AT1G51380, AT4G33355, AT1G77640, AT3G03070, HAI3, GRF9, AT3G20850, AT3G43220, GLX1, AT5G28090, AT5G47440, AT3G09550, AT2G05400, ESC, CYCB1;5,
MUR3, AT3G10440, AT1G43140, AT3G28321, SEH1H, AT1G06360, RGF6, AT2G21300, PAP9, SHY2, AT1G03370, AT1G62181, AT3G57910, AT2G17350, SPX2, GATA11, AT4G16070, AT1G02210, AT5G16160, IMD2, RLP26, YLS9, AT1G04684, AT1G44542, AT2G16990,
AT5G24010, AT1G48570, AT3G57570, AT1G78040, ATG18C, AT1G27170, LRL3, AT4G21902, AT5G51830, SWEET1, AT2G37478, AT1G80990, AT1G51320, AT2G21430, AT2G31220, 5PTASE11, AT2G38430, AT4G14330, LST8-1, AT1G22870, AT3G05390, AT3G59890, GH9B5, EHD2, MEE25,
LCV1, AT5G17570, AT3G24710, AT2G45460, SAMBA, AT3G18362, SKS6, KNAT2, AFH1, AT3G55290, AT1G20490, ICDH, AT2G22795, ABCI20, AT4G15242, THA2, AT2G46600, AT4G21930, AT5G62510, AT5G13560, AT1G53633, AT1G27200, AT5G54300, AT4G38410, AT1G01453,
AT2G45910, AT5G41110, AT1G12440, AT3G25840, AT4G36660, AT5G22820, AT1G36942, CYP71A13, MAN5, EMB1674, AT5G11416, PYD4, NATA1, AT4G15700, AT5G48980, AT5G52410, AT3G21475, AT5G61170, AT1G55615, GTE7, AIRP1, AT5G33330, AT3G27230, TRX z, AT2G46930,
AT5G01610, AT5G28465, OEP37, AT2G03310, AT3G16680, SPH1, AT5G10900, CBL10, RSH4, AT4G00200, UPL2, AT4G03500, AT3G16530, AT5G35290, AT2G44410, ENO1, SR34b, AT1G34060, AT1G45688, SGT1B, AT2G32970, HOL2, AT3G51750, UBL5, AT3G04855,
AT4G03120, HVA22K, RECQ4A, AT2G47690, VPS46.2, AKRP, AT4G17420, FH8, AT4G11876, AT5G61630, TTN5, AT3G25573, AT3G24080, AT2G28625, EML3, CER7, AT1G23074, AT4G39570, XTH6, ROC3, AT2G35480, P4H2, AT3G13686, INH3, HBT,
MC2, AT1G80470, ARFC1, AT4G33370, AT2G41170, NAD-ME2, BGLU10, AT5G57000, AT5G53420, CYP76C7, AT5G06165, AT3G27140, AT3G48120, AT3G05940, AT1G56270, AT1G12500, AT5G44710, PP2-B11, OFP4, AT4G12290, AT1G11655, AT5G63180, AT2G44175, AT4G21300, AT3G07870,
AT3G55470, AT5G42070, UGT71C3, AT4G19720, PRK5, AT3G07460, GPP1, RPN1B, AT2G41640, SNRK2.1, SAC8, AT5G07310, LpxA, AT3G27860, AT3G57780, NDL2, AT2G03110, AT3G41762, AT5G21940, AT3G55680, AT1G04570, AT3G49830, AT1G12470, AT3G01520, AT2G27830,
3xHMG-box1, AT5G17470, AT3G13020, AT4G07932, AT4G31830, AT1G16840, AT3G43280, MYB5, GATA12, PEX13, AGP1, AT1G68350, AT3G01930, AT3G03580, AT1G76380, AT4G17140, AT1G35430, emb1187, AT4G18335, DMS11, ORG4, LBD42, AT5G45430, AT2G39710, DL1D,
ESE2, AT3G52561, AT3G51090, AT5G20580, RHON1, AT3G19950, AT3G21380, AT3G19560, AT1G72120, AT3G53170, AT5G67610, AT1G22730, LUP1, PRMT11, AT3G28230, AT3G09190, PYR4, PANK1, PIN5, GRP-3, AT5G48340, EBF1, AT4G23950, CPK16, PIP1;4,
AT5G05530, IAA15, AT3G62528, BZIP25, AT3G13310, FPS2, AT2G37530, PRR3, AT5G61990, HVA22A, AT4G07524, AT4G18680, NUDT6, UBQ14, NTMC2T4, AT3G12502, AT1G02070, AT3G49510, AT1G03350, AT4G21460, AT5G58520, AT1G66475, AT3G04840, AT3G24530, AT2G42975,
AT1G75990, AT3G29060, AT5G23280, RTFL4, AT5G17650, AT1G22065, AT1G72430, AT2G20790, AT5G02615, TET3, AT1G75166, AT4G35820, AT5G18630, AT2G19000, AT1G80245, AT1G04200, ARF18, TMT3, MORF3, MENG, AT4G04990, AT1G18070, GB2, AT4G32190, AT3G60300,
CYP706A1, ZCF61, AT2G01990, AT1G20990, AT3G12930, AT3G44280, AT2G21690, AT2G16019, AT1G77780, AT5G60190, AT3G04854, AT1G31150, EMB3135, AT2G19300, AT4G23540, MLP28, AT1G48870, AT5G18540, AT4G08455, AT5G51900, AT2G45670, AT1G16858, DEG3, ZIP4, PP2-A5,
AT2G30780, AT3G50925, SUN2, AT3G49925, AT2G29430, AT2G40200, AT1G66790, ABI4, AT5G25585, FLS3, CLE3, GIP2, RCAR1, AT4G33930, AT1G16705, AT1G57613, AT2G05360, AT5G40310, EMB2759, RS31a, MT2A, NDF5, AZG1, AT1G17630, GATL2,
QUA3, CSY3, AT3G03980, AT4G14746, SAHH2, AT3G20720, AT1G50270, AT3G12420, TT10, AT3G04890, SVL4, AT4G32930, SKIP16, AT5G06370, PP2A-1, AT-P4H-1, AT2G38010, AT4G14840, AT3G19630, emb2394, RPT2b, AT1G56612, PDF1.2, AT4G12432, FP6,
AT4G37175, AT3G18260, TEX1, EXPA12, AT3G44798, AT5G65620, AT5G66590, EDA11, AT3G15810, AT2G20270, AT5G24000, AT5G15280, CLC-B, AT2G22280, AT3G48195, AT1G66870, TH1, AT3G05510, ABCI15, AT4G12150, AT2G35540, PHT1;8, AT4G14342, AT5G42655, AT5G28560,
GAUT10, AT3G19890, AT3G04732, NRS/ER, AT3G10815, AT5G05790, AT1G76580, AT5G26740, AT2G34210, CYP76C4, AT1G47265, AT4G10940, AT5G44330, AT5G25360, BGLU8, COX17, OHP, ATTPPA, AT3G27520, AT3G02790, AT5G41400, AT1G64500, PPT1, AT3G58420, PGL2,
AT5G59385, AT4G17100, TOM3, AOP3, AT3G54940, AT4G13130, AT5G48240, AT5G52550, CPNIFS, AT3G43250, THO5, AT1G67850, AT4G08760, AT5G15880, AUF2, AT4G08868, P5CS2, AT2G01680, AT3G61200, AT1G02620, AT5G51090, ZYP1a, EXP3, RAP2.6, AT1G20270,
AT5G17360, BSK9, AT2G09838, NEK3, AT2G19080, AT1G68770, AT5G10110, TGA10, AT1G54420, AT3G18215, AT1G54700, AT3G52470, AT2G21830, AT2G41600, AT3G60320, AT3G07350, PP2-B6, CK1, AT2G05752, AT4G31140, AT2G32820, FAD6, PAD1, AT1G27100, AT1G03730,
AT1G34770, NRPD1A, AT3G13140, AT1G55365, RIN3, CLE13, AT4G31430, AT3G62240, TAF2, AT1G23149, AT3G13690, AT1G20967, AT5G59732, AT1G19310, ROS3, CYCH;1, AT4G38090, AT1G71850, GLR2.1, GA20OX3, YUC7, AT1G52370, OWL1, AT1G77420, AT1G55590,
CLUB, AT2G28050, EDA14, AT2G26511, AT5G01280, IRE1-1, AT5G03990, AT3G07000, AT4G09640, AT5G45410, AT5G10630, ICE1, MGP4, AT3G17920, PERK8, EXPB1, AT2G23171, VPS25, GSTT2, CRF4, GRP20, PMAT1, BPM5, AT4G24790, DSI-1VOC,
AT3G06545, WRKY67, PDF1.2c, DHAR1, AT4G15770, AT5G11650, PRA1.B4, AT4G35880, AT4G06744, AT1G67620, AT3G62620, SIEL, AT5G08390, AT2G40860, AT1G26290, OZS1, AT1G64405, AT4G14490, MEE53, AT2G36130, CRD1, AT4G31470, MES5, TRM4, AT5G49800,
AT5G15660, PWP2, NTMC2T6.1, AT5G55600, AT1G27400, MED9, RRS1, AT4G22265, AT3G43490, AT4G22580, VHA-A2, XYLT, ETG1, AT4G18975, CSI1, SYP111, SIP1A, NAP, XTH20, AT4G30540, AT1G31990, AT5G05435, AT2G42390, AT3G49645, AT1G10585,
NET1B, AT3G52742, EMB1789, AT3G50420, AT5G37890, AT4G17718, AT5G39570, AT5G58000, FBS1, AT3G61320, SCRL22, AT3G61870, AT2G43590, TPPC, AT4G01130, ASIL2, AT5G38240, AT5G34871, EICBP.B, AT2G42300, AT3G17080, AT1G43666, ABCG31, RABG3c, AT5G59230,
AT4G18060, SGR9, AT5G10910, AT1G21790, AT5G10130, AT2G41440, GAD2, OCT3, FRS2, AT3G54802, AT5G03640, AT3G50280, VHP2;2, MED32, FLA8, AT3G17520, AT5G44850, AT2G32070, AT2G31140, AT5G18310, AT5G18710, AT1G01930, OASC, HKL3, AT2G21640,
AT5G01970, AT5G19100, AT2G47410, DPMS2, TBL28, AT4G09012, ROF1, NF-YC1, AT5G19670, AT5G09850, FIB, AT5G06865, AT3G06895, LEA7, AT5G60680, GER1, WEB1, PAO3, AT5G59080, SOL1, LHCA1, PDIL1-5, AT1G03260, AT4G12065, AT2G44580,
DRIP1, CRCK3, AT2G45434, AT1G72140, CYP86A8, AT5G63130, AT3G09440, AT5G17590, AT3G19680, AT5G18970, AT1G01305, GASA3, AT1G53039, AT3G29130, AT5G55410, AT4G15680, ABCI19, RHB1A, AT2G35580, AT5G26960, AT3G04780, ACBP4, AT3G10530, ATSBT5.2, MLO5,
AT5G62290, AT2G38410, NTMC2T2.1, FAB1A, AT5G54850, AT1G63830, VHA-A1, AT2G16595, AT4G27840, AT1G56345, ROL5, AT3G53690, Y14, DDB2, AT3G20015, AT3G29185, UVI4, AT5G24760, CYP708A3, ELC, AT2G45820, AT3G07290, Nek7, AT1G20920, AT1G68940,
XTH8, AT5G27650, AT3G55430, ISPD, STP4, MTR4, STZ, AT4G27720, AT4G26095, AT5G06700, AT2G41810, AT3G42870, AT5G63100, AT5G40316, EDF3, HCF152, AT1G11970, HYR1, AT1G08760, GXM2, AT4G03723, FUC95A, AT4G28703, AT2G34450, CAX1,
AT3G48460, APD2, AT3G21790, AT1G71730, ABO5, AT1G17910, AT3G20360, AT3G22440, MAF1, SCPL12, MIR319c, AT4G36580, AT1G22200, MRH2, IQD3, TIF3B1, AT4G38092, NRT1.7, AT4G31930, AT2G16660, GER2, AT3G58280, AT5G10946, AGL103, PLP3b,
AT3G16850, AT1G70400, AT5G27470, AT2G37520, AT1G45236, AT5G42860, DCP2, AT2G23142, AT4G14530, AT1G31850, DES1, AT4G38760, FRUCT5, AT1G27210, AT2G47850, AT1G28660, AT2G40560, TBL16, AT1G15940, RTFL5, AT1G23330, PEX6, AT4G02920, AT5G49945, AT1G53760,
AT2G32910, AT5G11960, AT2G31940, MIR868, SDN2, AT3G09405, AT1G36730, AT1G01130, AT3G27027, PME3, ISA3, AT5G09390, PP2-A3, AT2G22160, CLPS5, AT5G01790, AT1G78560, KNATM, AT4G18030, emb2742, AT1G47940, ST2A, AT5G54855, GolS1, AT1G78230,
AT3G22961, AT1G28640, AT5G02815, GSTU20, AT3G32160, AT5G51260, DIR5, AT2G38030, AT1G12244, AT1G69250, AT1G01870, HVA22D, AT4G27560, BAM6, AT1G66500, AT4G11340, AT4G29400, Cand2, AT1G64385, PI-4KBETA2, AT4G12005, ABCC14, EMB3127, NRAMP2, AT4G26380,
AT1G02610, AT5G08315, AT3G57340, AT3G27968, AT5G38565, GDI, AT1G55220, OFP6, AT4G17310, AT1G55880, AT1G23070, CUL3, AT4G16270, AT1G62320, AT3G28450, AT2G22760, ZAR1, AT2G27790, AT3G09980, AT5G55610, AT1G06640, MAPKKK7, AT5G51140, AT1G60525, AT5G49320,
AT5G55050, SCP2, PGP1, ACS4, TRX-M4, ABCI21, AT1G02305, AT1G78420, AT3G45090, AT5G11230, WIN1, AT5G06790, NAC100, AT5G25754, AT5G15750, WCRKC1, AT1G53540, SETH5, AT1G45234, BGLU19, AT2G33705, bZIP44, AT2G41040, AT5G58005, AT1G77010,
c-NAD-MDH2, AT1G35550, AT4G28780, CAK1AT, PTAC5, AARE, AT2G29654, CSLD3, ACR3, VEP1, AT1G51970, AT2G01422, ELF3, AT1G63630, ALG12, AT4G29580, AT5G24200, SLOMO, MIR824, AT5G10290, AT2G42690, AT5G29054, SOS2, AT2G24230, RLP5,
ESL1, UBC17, UGT76E11, ATR2, RAD23B, AT2G42170, AT5G35460, AT1G29041, AT5G07140, AT5G10730, BHLH92, AT5G05330, AT5G60150, UMAMIT29, AT4G21580, BLH1, EFR, AT1G66760, AT1G70990, CNX2, ABA2, CSTF77, AT2G35765, AT5G03837, AT5G44360,
EDA16, AT2G36200, AT4G14300, AT5G15060, NTRA, AT1G47820, WRKY8, AT5G25960, AT3G26580, SERAT1;1, AT5G25030, AT1G05720, KT1, CAK4, EMB1006, AT1G34047, AT4G15010, SOB3, AT4G21926, AT1G18415, AtRZ-1c, AT1G36925, ATUBC2-1, GH9B13, PERK10,
NUDX1, AT5G02960, AT1G09483, AIP2, AT5G42570, AT4G13955, CESA5, AT4G17560, TOC64-V, AT1G75090, ERD14, AT5G03545, UNE18, AT3G44190, OHP2, AT1G18490, AT1G16700, AT5G48750, ENODL2, AT2G22155, ATK2, AT3G60897, AT3G62320, AT5G07580, RP1,
NIMIN1, AT5G39330, AT1G01800, AT2G18620, TIM50, CRT1b, NMNAT, PDE340, AT3G27865, PBC2, CNGC8, AT2G46120, PFC1, AT3G13660, SNRK2.7, AT4G14622, AT2G31850, AT4G33380, AT5G27460, AT1G26270, AT3G05670, MDP40, AT2G14255, AT3G09870, AT2G04900,
GTR1, WIP3, AT5G66310, CER9, AT1G56350, AT1G64255, AT4G17760, AT3G21465, AT1G31240, PHOT2, AT5G62660, AT2G46915, AT5G06570, AT2G47350, AT2G47830, AT2G45600, AT1G37020, AT3G17640, AT2G47115, AT3G24180, AT1G15850, TAG1, AT2G34370, AT4G29530, AT5G41950,
TH9, AT1G24600, AT5G09960, AT1G20810, PGIP1, MIR860, AT2G14070, AT5G35510, AT1G54520, AT4G11270, AT3G26080, LCAT3, AT5G05570, AT1G74730, AT4G27280, AT3G24517, iPGAM2, ATJ6, AT5G11810, AT2G06420, AT1G49140, APC6, CPK9, AT3G30460, AT5G24580,
AT2G01060, LBD11, AT4G39810, AT5G67510, AT4G14290, AT3G13430, NSH5, AT5G23900, ROPGEF11, AT5G50740, AT1G80940, ACHT2, FACT, AT1G03760, RAB18, AT3G42180, EDA10, AT1G76640, DiT1, AT2G44940, UBP25, AT1G60740, FRS10, MIR169l, AT5G51180,
MOR1, THO1, AT2G36570, AT1G47730, AT4G39550, PEL3, SHV3, GSTU7, CHL, AT3G58795, AT3G17150, AT1G14670, AT3G08670, AT4G01895, GAUT1, CSLG1, AT2G41225, AT1G23250, PELPK1, PYL5, AT5G33439, AT3G60080, AT2G39600, ATSTE24, AT3G26490,
AT2G21350, AMK2, DPL1, AT1G11850, RABA2D, AT1G14680, MEE4, AT5G34780, ATCHX8, AT2G20940, AT2G04090, AT5G38314, SAMC1, ACT7, AT4G23780, AT5G37050, AT5G28442, PAP22, TRANS11, GTE6, AT4G07965, AT4G16630, AGL52, AT1G34110, AT1G22470,
NSP2, AT1G67310, CKL13, SGT1A, AT1G65030, AT1G28570, AT5G41265, RSW3, AT5G43066, AT1G03520, AT1G61400, AT2G33260, LNO1, AT4G36105, AT4G25550, AT1G21380, LEA4-5, AT5G52180, AT3G24190, LCR60, AT1G64890, NLA, FUT3, AT5G54970, NRPB5,
ACR7, AT1G71170, AT2G43110, AAR3, PEX3-1, GGP3, AT2G22425, GEX1, AT5G50423, P58IPK, AT1G68250, CXE12, AR781, LOI1, AT4G37820, BUBR1, AGL34, AT2G37730, UBP13, HSF1, AT3G53820, AT5G61510, AT1G65950, AT1G66553, AT2G41178,
AT5G45573, RAD23A, ACS5, AT1G55950, CCD7, AT5G14590, AT5G62930, AT3G03847, AT1G29030, AT1G66235, AT5G41590, AT1G61150, XRN3, BGAL14, KDTA, AT5G14580, ATCSA-1, AT1G36745, AT5G66710, AT1G30350, AGP6, AT1G49380, PHT3;1, AT5G67620, AT1G51805,
AT2G44760, AT2G45930, AT1G54410, AT5G46640, AT1G71760, AT3G06770, AT1G69480, AT5G05800, AT4G33980, G3Pp2, AT1G19500, AT5G67020, AT3G20150, AT5G59945, PTR1, AT4G13110, ADK1, SPPL5, AT3G19920, AT3G12950, RGF9, ERH3, AT5G18740, EMB1923, AT3G12545,
AT3G15760, AT4G24830, AT2G07360, AT4G35360, AT5G07950, AT5G02540, CAT4, AT5G62360, AT3G45220, AT1G06170, AT1G14940, AT3G53600, AT3G01660, AT1G13820, AT1G05860, AT3G47836, AUG4, VPS20.1, AT5G37480, PMAT2, AT4G08867, IAA19, APC7, HEB2, NAC050,
AT1G06120, AT5G19230, UBQ1, PAI2, SLD1, AT3G60270, AT5G44575, DEAR3, ARASP, MES10, E2F3, AT5G42060, AT1G06923, AT2G47610, AT1G69080, AT5G25850, PAD2, AT1G79300, SIB1, CAC1, AT5G48655, PES2, AT3G51100, CDC20.2, IDD5,
RABG3A, AT3G49400, AT2G02750, FLA13, XTH9, AT5G23610, AT4G30240, RHS14, AT2G45710, emb1473, ACBP5, AT5G64090, AT1G02660, FBA4, AT2G25964, AT3G45580, AT1G10980, APL1, AT2G24945, GSTF7, UBP7, UBC1, AT3G17430, IAA32, WRKY2,
BZO2H1, AT2G42320, XTH13, SRO3, KIWI, AT3G44091, PSK5, AT4G23030, AT4G29850, AT4G38030, AT3G55940, TXND9, CA2, AT4G07666, EMB1968, AT2G24780, UBP1A, AT3G56120, AT5G37550, AT2G01970, NADK1, AT5G13200, AT3G48600, SRS7, CRF7,
AT1G64490, VTE5, PUB43, AT1G13930, AT1G53935, MUB4, PRHA, ERF53, OLEO4, AT4G02040, AT3G10350, AT1G71740, AT1G79570, UBP20, WRKY15, AT2G27500, AT4G17540, AT4G38650, AT5G26260, AT3G56670, AT3G50610, AT1G80580, WAVH1, AT5G22545, AT4G17453,
ZIP5, AT5G36900, OFP7, AT3G06170, AT4G31420, ZIP3, AT2G14910, AT3G19470, AT2G15860, AT1G77620, RKP, OVA5, RAD9, AT2G42970, AT3G19970, AT5G46730, AT5G47590, DOF6, AT5G46720, AN, CRF2, AT5G55505, ATPXG2, AT1G07520, AT3G56210,
PMP, AT5G60670, AT4G34760, AT3G16590, AT4G10030, GATA20, TUA3, AT2G27360, LEA, AT5G46105, AT3G32180, LSU3, AT4G39615, AT3G51180, sks17, CHR5, S1P, AT2G11910, GR1, MLP328, AT5G43620, AT2G04495, CINV1, BLH6, AT4G16855,
AT2G03565, NIC2, XIB, AT3G53830, AT4G22165, AT1G75891, SIP4, ATK1, AT4G20220, AT3G01570, LHT2, AT3G43240, AT5G12240, PSAG, AT1G07660, AT3G50651, AT3G28223, AT3G46870, TRZ4, AT1G35375, AT5G15420, AT4G18725, AT5G61400, AT5G10120, AT2G47530,
RLP57, AT4G34800, ACR5, AT1G65570, CYS1, TPR7, AT5G53080, CRK14, AT1G51820, AT3G15160, AT5G38197, RING1A, ICK5, MIR158b, AT5G10700, GH9B8, HSP70, AT5G45910, AT4G08555, AT1G58235, AT1G16020, iqd2, AT3G63340, AT5G23350, HPY2,
AT1G58037, AT4G36840, SR34a, AT5G20165, WAG2, AT2G47680, EXO70H3, FRS4, AT2G23348, TOM2A, AT1G73920, VPS37-1, AT3G03405, GH3.3, PPC4, AT1G23610, AT5G23920, AT1G71950, BGLU7, GLIP5, AT5G56160, CDT1, AT3G55350, RPL5B, AT1G75710,
RLP32, HFR1, AT4G30830, AT4G31340, AT2G22180, Phox1, AT1G70150, AT3G03320, ORP2B, UMAMIT26, CNX7, OMT1, AT3G08960, AT3G10526, AT1G28890, GID1A, ICK1, AT3G61420, AT5G20890, AT3G61920, AT2G38152, AT1G12775, AT5G35960, AT3G45260, AT2G05260,
AT5G14280, MGP1, AT1G50450, SAG18, AT2G44525, TRM21, NEK6, AT1G60400, AT1G09260, AT3G01360, AT5G35200, scpl48, AT5G10050, AT3G15395, IAA16, AT5G11970, AT5G16100, TRP1, AT3G24200, AT2G21480, HB18, ACA8, AT5G23360, AT5G63370, AT2G44310,
AT1G78280, PUP11, SRT1, 3BETAHSD/D1, AT2G44210, AT1G53801, ACS7, PFK2, AT5G01780, FEI2, LPP3, AT2G43140, AT2G38025, AT5G60460, AT5G18730, AT5G44720, AT1G25682, AT3G03420, AT3G59580, RNS1, AT1G56423, HAL3A, UBP2, AT1G73020, AT1G71530,
AT2G17940, NAC004, AT1G22670, ABCE2, AT4G32120, PDE338, AT2G40780, AT3G18670, RPP27, AT5G05520, AT4G14096, AT5G24510, AT1G29470, AT5G56040, AT1G58122, ZFP8, ERF38, AT3G11180, AT1G03620, GPX2, AT1G48330, AT1G55625, AT2G04100, AT1G23270, NAC048,
AT1G52100, AT5G54569, GSTU10, AT4G16500, PRA1.G1, AT1G70270, AT2G31710, AT2G45403, AT2G03230, AT3G61010, AT3G63270, AT1G77600, AT2G17280, AT1G22270, MMH-1, AT1G56230, NPC5, AT3G49420, NAC075, AT5G39470, PnsB5, AT5G47480, MYC3, RD26, AT4G12000,
CIB1, AT1G61750, AT3G11773, RDM4, AT2G36895, AT3G50380, CLPC1, AT1G66130, AT1G68580, PnsB1, AT1G49740, AT4G27585, AT4G17590, AT3G61117, AT4G30150, AT1G26650, AT3G09860, AT1G27470, AT4G25210, WRKY25, ELI3-2, ERD10, MGD1, AT5G22180, AT3G60290,
YAB5, ERD3, AT2G05580, ELF6, AT2G05500, PSY1, AT1G48170, AT4G29630, AT3G12430, GLY1, AT5G42910, AT3G19200, PLAT2, AT1G07473, AT1G58220, AT5G02090, P1R3, AT1G22980, ERD7, AT5G55780, BSK7, AT1G05562, AT1G32600, USP, ATERDJ3A,
AT1G07580, AT3G22070, AT1G47920, AT1G28685, AT5G47360, AT1G58170, AT3G01860, AT5G39630, AT4G12600, AT5G40790, AUF1, VFB1, PLPB, AT2G41130, AT1G67910, IDD11, AT2G30300, AT1G63310, POLH, AT3G03410, AT2G30680, AT4G24231, IAA5, TET2, AT5G63690,
AT3G53810, PHOS32, AT1G51270, AT2G14000, AT2G38730, AT3G12440, SPS2F, GCL1, AT2G25737, AT3G10090, AT1G04670, AT1G80380, AT5G08360, AT3G10405, AT1G28540, AT3G26950, TRM10, 4CL8, AT1G33265, AT1G35500, AT1G79520, ATGLR1.2, AT2G34160, CLE19, FAAH,
AT2G25735, AT1G55040, AGT2, AT1G24160, AT5G46080, AT3G03770, AT1G19460, PANK2, AT1G12380, AT3G18250, AGP27, TAF13, AT5G49525, FLC, AT1G10410, AT3G56790, BMY2, PUX3, AT2G38420, AT4G02725, AT2G47120, AT1G68470, GLR1.4, DRB4, AT5G39410,
CYP86A7, AT2G01790, AT2G32487, AT4G13220, AT2G44340, AT5G18260, AT1G67900, AT4G13860, AT1G02380, YY1, AT5G43230, TIP2, AT4G36440, AT5G54020, EXT12, AT5G19950, AT1G08165, AT5G65990, AT2G22080, AT3G21600, CYP96A3, AT3G56740, AT5G42320, AT2G42350, AT5G55856,
AT4G00467, LBA1, AT4G19240, AGL23, RPB5E, AT5G53260, RKL1, SKIP5, GLY3, AT3G06520, AT4G29390, AT2G35450, AT5G50040, AT2G37240, AT1G77880, bZIP1, AT4G28200, SMAP1, LCR69, AT1G36732, AT3G07260, AT5G64850, NAC094, AT4G21020, WIP4,
AT1G32290, AT1G02270, AT4G09649, AT4G03610, AT3G45020, AT4G22610, SQP2, AT5G50361, AT4G00525, PLDALPHA1, AT3G08640, LCR58, AT5G54585, ARI8, AT3G58196, MIND, OSM34, AT1G11390, AT2G18010, CLPS3, AT4G38940, AT1G67130, AT4G32350, AT2G17080, AT1G11608
